5-(carboxyamino)imidazole ribonucleotide synthase activity
Escherichia coli K-12, Gene Ontology annotations

Catalysis of the reaction: 5-amino-1-(5-phospho-D-ribosyl)imidazole + ATP + bicarbonate = 5-carboxyamino-1-(5-phospho-D-ribosyl)imidazole + ADP + 3 H+ + phosphate.

Identifier: GO:0034028
Parent terms: is a ligase activity, forming carbon-nitrogen bonds
Aspect: molecular function
Evidence codes: IDA direct assay; IEA electronic annotation

Genes annotated directly (1):
- purK (5-(carboxyamino)imidazole ribonucleotide synthase): enables, IDA PMID:8117684; IEA
